Organism: Mus musculus
Source: miEAA, miRTarBase mature

microRNAs (1):
- mmu-miR-34b-5p

microRNA set: Mif4gd
